# LNCAPCLONEFGC

Organism: Homo sapiens
Source: Harmonizome dataset CCLE Cell Line Gene Mutation Profiles
Set type: cell line
Association: gene-cell line associations by mutation of gene in cell line
Measurement: gene mutation by hybrid capture sequencing

disease: carcinoma (prostate primary) (Cell Line Ontology, CLO_0007366)

Genes (362):
NR1H3, RAD51B, CDC42BPB, CHD1, FANCD2, MUSK, MN1, STK33, SLC22A3, ALPK1, KAT6B, MEN1, HMGA2, EP300, GLG1, HDAC1, ILK, RPGRIP1, CSF3R, ELAVL1, F12, PXDN, CHEK2, TERT, EPHB4,
SBDS, KMT2C, MPL, SOCS3, SCYL3, ABI1, TOP2B, NUP133, RGS22, CDKL3, TXK, MYCL, ACSL6, TRIB2, ADAM18, AAK1, MAP3K14, ERBB3, MRTFA, PSIP1, PI4KB, TIE1, DLL4, ABL2, DST,
ZNF276, ADAMTS20, APAF1, RIPK2, FGR, ROR2, EPHA6, FLI1, SIK2, TLN1, TRPM7, DGKB, BTK, CSNK1G2, UNC13C, MAST1, SKIL, NEK8, KLK3, HGF, SS18L1, LMTK2, APC, UNC79, LRP1,
CAMK4, EIF2S1, FADD, NFATC1, SIK3, NYNRIN, PKHD1, PRKCQ, CSPG4, ADAM17, TOP2A, KCNH2, HIP1, PCDH15, PTK7, STK32A, EIF2AK1, BRSK1, HDAC4, RUNX1T1, MYH1, PBK, NEK3, LGR5, KLK7,
CDK9, MARK2, AR, PTCH1, KDR, EDNRB, CDK17, GAB1, MAP4K3, ADAM28, MAPKAPK3, CHUK, RANBP17, MBIP, NRK, FGFR3, NOTCH3, CDH3, ARHGEF10, NOTCH1, CSMD3, ETV1, RPS6KC1, AMER1, NF1,
DIP2C, SRPK2, CLPTM1, LMTK1, DPYD, PCM1, FLNB, PER1, CNTN1, TACC3, TOP1, CSNK1G3, RPL22, MMP8, PTPRU, VPS13B, PIP5K1C, XPO5, WLS, IRF4, ZAP70, PAX5, NUAK1, ATRX, FBN1,
MSMB, PTPRT, ATR, COL3A1, SMAD7, PAX8, HIPK4, PDE4DIP, NEK6, RRM2, RNASEL, PCSK7, GUCY2C, MAPK13, PRKCH, CAD, COL18A1, FRS2, PLPP5, NOTCH2, PLD1, AFF3, MGA, NFIA, CASP1,
LIFR, STAT5A, FLT4, CAMK2B, PAPPA, RAPGEF2, HDLBP, LRP1B, PXK, MYH9, EPHA4, MSH3, RBL2, SS18, GPC3, PRKCB, TP53BP1, DCLK3, BMX, SP1, RET, TNNI3K, GRIA3, NCOA3, ARAF,
PRKAR1A, RGL1, EIF4A2, GRAMD1B, FASN, MELK, CRTC1, BMPR2, CIITA, MET, SRPK3, HNF1A, CSPP1, ROBO2, PTEN, GCK, ITGB4, RUNX1, AKAP6, TSC1, FCRL4, SPEG, KNL1, NAV3, LAMA1,
PPP3CA, CHIC2, CAMKK1, CREB3L2, DBN1, TRPS1, PRKDC, MAST2, MCM3AP, CNTRL, RIMS2, PRDM16, MASTL, FGFR1, NLRP3, HDAC2, EIF2AK3, NUP214, MTMR11, CDK11A, VEGFC, EXT1, CTSL, MAPKBP1, TP73,
PPP1R3A, ABCA3, PHIP, NUP98, THRAP3, PLK2, PRKCA, RECQL4, UBE2O, ELF4, RIF1, MAP2K3, TCF12, JAK1, MAP4K4, CXCL12, PIK3R4, RAD50, TEX14, INSR, PIK3R1, TNN, CDK4, AURKC, GNAS,
PTPRD, AKAP12, DIABLO, ELN, CDK19, PIK3C3, TSHR, VAV1, MAP3K1, GSDME, TCERG1L, TTN, NIPBL, MYC, CACNB2, IRS1, ERCC3, FLT1, TRRAP, LATS1, SEPTIN3, ULK4, SEPTIN9, RPTOR, DUSP6,
PIK3CG, OBSCN, ARID1A, RBBP8, MYCN, CAMK2G, DOCK3, FER, STK38, FRAT1, TNKS2, NPR1, GRB7, ERCC5, COPS5, RIOK1, NPAT, PLCG2, MAP2K6, IRS2, FFAR2, CREBBP, MPPED2, MTUS2, MAML3,
NCAM1, PATZ1, LCK, KDM5A, CHD9, F8, SETDB1, RPS6, EIF4B, KAT6A, HERC2, FNBP1, COQ8A, ROBO1, CHD8, CDKN2B, PRKG2, SCYL1, RYK, FN1, BCR, CDH1, TRIM24, CLTCL1, LRRK2,
BCL9, HMGA1, URB2, ATP8B1, SMO, SLC60A1, ALPK2, MYLK3, BIRC3, NR1H2, PTPN22, DSTYK
